PSMA4 (Homo sapiens): relations recorded in curated interaction databases

PSMA4 interacts with AAR2 (BioGRID) [PMID 28515276]; ABL1 (BioGRID) [PMID 16678104]; ACTR2 (BioGRID) [PMID 35271311]; ADRM1 (BioGRID) [PMID 26344197, 27114451, 35831314]; AGR2 (BioGRID) [PMID 30575818]; AIMP1 (BioGRID) [PMID 35831314]; AIMP2 (BioGRID) [PMID 31792442]; AKIRIN2 (BioGRID) [PMID 34711951]; AMBRA1 (BioGRID) [PMID 25499913]; AMFR (IntAct/BioGRID) [PMID 22119785]; AP3M1 (BioGRID) [PMID 22863883]; ARCN1 (BioGRID) [PMID 35831314]; ARFGEF1 (BioGRID) [PMID 35831314]; ASB10 (BioGRID) [PMID 23901248]; ATF2 (BIND) [PMID 15546613]; ATG16L1 (BioGRID) [PMID 30196744]; ATP1A1 (BioGRID) [PMID 35681168]; ATXN1 (IntAct/BioGRID) [PMID 25959826, 32814053]; ATXN3 (BioGRID) [PMID 30455355]; BABAM1 (IntAct/BioGRID) [PMID 19615732]; BAP1 (BioGRID) [PMID 35446349]; BHLHE41 (DIP/BioGRID) [PMID 22801492]; BIRC3 (BioGRID) [PMID 30948266]; BRD4 (BioGRID) [PMID 32416067, 35987950]; BUB1B (IntAct/BioGRID) [PMID 25852190].
PSMA4 interacts with CACYBP (BioGRID) [PMID 35831314]; CAP1 (BioGRID) [PMID 35831314]; CAPZB (BioGRID) [PMID 35271311, 35831314]; CARD9 (IntAct/BioGRID) [PMID 32296183]; CCAR2 (BioGRID) [PMID 26344197]; CCNF (BioGRID) [PMID 33729478, 36114006]; CCT3 (BioGRID) [PMID 35831314]; CCT4 (BioGRID) [PMID 35831314]; CCT5 (BioGRID) [PMID 35831314]; CCT6A (BioGRID) [PMID 35831314]; CCT7 (BioGRID) [PMID 35831314]; CCT8 (BioGRID) [PMID 35831314]; CD274 (BioGRID) [PMID 36376293]; CDK7 (BioGRID) [PMID 36042349]; CFTR (IntAct/BioGRID) [PMID 26618866, 36012204]; CHMP4C (BioGRID) [PMID 31586073]; CHMP5 (BioGRID) [PMID 26344197]; CLSTN1 (BioGRID) [PMID 35271311]; CNDP2 (BioGRID) [PMID 35831314]; COG2 (BioGRID) [PMID 35271311]; COLGALT1 (BioGRID) [PMID 35831314]; COX15 (IntAct/BioGRID) [PMID 29128334]; CPOX (BioGRID) [PMID 35831314]; CREB1 (BIND) [PMID 15688015]; CSNK2A1 (BioGRID) [PMID 8619999].
PSMA4 interacts with CTNNA1 (BioGRID) [PMID 35831314]; CUL1 (IntAct/BioGRID) [PMID 16759355, 21145461]; CYLD (BioGRID) [PMID 27591049]; DDI1 (BioGRID) [PMID 27114451]; DDI2 (BioGRID) [PMID 27114451]; DDRGK1 (BioGRID) [PMID 32807901]; DDX24 (BioGRID) [PMID 35864588]; DESI1 (BioGRID) [PMID 29666234]; DHX15 (BioGRID) [PMID 35831314]; DNM1L (IntAct/BioGRID) [PMID 29128334]; DOT1L (BioGRID) [PMID 35850772]; DSP (BioGRID) [PMID 35831314]; E2F1 (BIND) [PMID 11799066, 11799067]; E2F4 (BIND) [PMID 11799066, 11799067, 15525513, 15782160]; ECPAS (BioGRID) [PMID 35271311]; EEF1A1 (BioGRID) [PMID 35831314]; EGFR (BioGRID) [PMID 28065597]; EGLN3 (BioGRID) [PMID 26972000]; EIF4E (BioGRID) [PMID 35831314]; EIF4G1 (BioGRID) [PMID 35831314]; EIF6 (BioGRID) [PMID 26344197]; ELP6 (BioGRID) [PMID 26344197]; EPB41L1 (BioGRID) [PMID 22863883]; ERO1B (BioGRID) [PMID 26344197]; EWSR1 (BioGRID) [PMID 24999758].
PSMA4 interacts with EXOSC4 (BioGRID) [PMID 26344197]; EXOSC5 (BioGRID) [PMID 26344197]; EZH2 (BioGRID) [PMID 36517590]; FASN (BioGRID) [PMID 35831314]; FBXO6 (BioGRID) [PMID 22268729]; FBXO7 (BioGRID) [PMID 27503909]; FBXW7 (BioGRID) [PMID 25720964]; FDPS (BioGRID) [PMID 35831314]; FKBP8 (BioGRID) [PMID 17573772]; FLNC (BioGRID) [PMID 35831314]; FZR1 (BioGRID) [PMID 33306668]; G6PD (BioGRID) [PMID 35831314]; GANAB (BioGRID) [PMID 35831314]; GARS1 (BioGRID) [PMID 35831314]; GART (BioGRID) [PMID 35831314]; GATA1 (IntAct/BioGRID) [PMID 35140242]; GET3 (BioGRID) [PMID 26344197]; GOLGA2 (IntAct/BioGRID) [PMID 25416956]; GSTM3 (BioGRID) [PMID 35831314]; GTF2I (BioGRID) [PMID 35831314]; HDAC4 (BioGRID) [PMID 27684187]; HERC3 (BioGRID) [PMID 26476452]; HEXIM1 (BioGRID) [PMID 29845934]; HIF1A (IntAct/DIP/BioGRID) [PMID 22801492, 27918549]; HNRNPA2B1 (BioGRID) [PMID 22863883].
PSMA4 interacts with HNRNPF (BioGRID) [PMID 35831314]; HNRNPM (BioGRID) [PMID 35831314]; HSPA1A (BioGRID) [PMID 32687490]; HSPA1B (BioGRID) [PMID 32687490]; HSPA7 (BioGRID) [PMID 32687490]; HSPA8 (BioGRID) [PMID 32687490]; HTT (IntAct/BioGRID) [PMID 25959826, 32814053]; HUWE1 (BioGRID) [PMID 25147182]; IARS1 (BioGRID) [PMID 35831314]; IFI16 (BioGRID) [PMID 31665637]; IKZF1 (IntAct/BioGRID) [PMID 25416956, 32296183]; INSIG2 (BioGRID) [PMID 32322062]; IQCB1 (IntAct/BioGRID) [PMID 21565611]; ISG15 (BioGRID) [PMID 34599178]; JUN (BIND/IntAct) [PMID 15546613, 15688015, 25609649]; JUND (BIND) [PMID 15688015]; KHDRBS1 (BioGRID) [PMID 35831314]; KIF5B (BioGRID) [PMID 22863883]; KLF15 (IntAct/BioGRID) [PMID 35140242]; KLF16 (IntAct/BioGRID) [PMID 35140242]; KLF8 (IntAct/BioGRID) [PMID 35140242]; LARP7 (BioGRID) [PMID 29845934]; LRRK2 (IntAct) [PMID 31046837]; MAF (BioGRID) [PMID 32842143]; MAP1B (BioGRID) [PMID 35777956].
PSMA4 interacts with MAP4 (BioGRID) [PMID 35831314]; MAPT (IntAct) [PMID 35063084]; MARS1 (BioGRID) [PMID 35831314]; MAT2A (BioGRID) [PMID 35831314]; MEN1 (BioGRID) [PMID 35850772]; MEPCE (BioGRID) [PMID 29845934]; METTL14 (BioGRID) [PMID 36597993]; MOB3C (BioGRID) [PMID 37536630]; MRPS9 (BioGRID) [PMID 26344197]; MSN (BioGRID) [PMID 35831314]; MYC (IntAct/BioGRID) [PMID 17314511, 29467282]; NAA40 (BioGRID) [PMID 33916271]; NBR1 (BioGRID) [PMID 33545068]; NEDD8 (BioGRID) [PMID 16503656]; NEK4 (IntAct/BioGRID) [PMID 25798074]; NFKB1 (BioGRID) [PMID 8692272]; NFKBIA (IntAct/DIP/BioGRID) [PMID 9875328, 24509793, 32912968]; NFX1 (BioGRID) [PMID 31059266]; NOS2 (BioGRID) [PMID 23438482]; NR2C2 (BioGRID) [PMID 30463901]; NSUN2 (BioGRID) [PMID 35831314]; NTRK1 (BioGRID) [PMID 25921289]; NUMA1 (BioGRID) [PMID 35831314]; NUP35 (BioGRID) [PMID 32344865]; OTUB1 (BioGRID) [PMID 35831314].
PSMA4 interacts with P4HB (BioGRID) [PMID 35831314]; PAAF1 (BioGRID) [PMID 35831314]; PAGE4 (BioGRID) [PMID 32698014]; PAK4 (IntAct) [PMID 29100370]; PDLIM5 (BioGRID) [PMID 35831314]; PFN2 (BioGRID) [PMID 35831314]; PHB1 (BioGRID) [PMID 27025967]; PIH1D1 (BioGRID) [PMID 28515276]; PIK3R4 (BioGRID) [PMID 36736316]; PLEKHA4 (BioGRID) [PMID 31091453]; PLK1 (BioGRID) [PMID 11205743]; POLR2A (BIND) [PMID 15899964]; POMP (IntAct/BioGRID) [PMID 17948026, 26344197, 33961781]; PPIB (BioGRID) [PMID 26344197]; PPP1R12A (BioGRID) [PMID 35831314]; PPP2CB (BioGRID) [PMID 35831314]; PPP6C (BioGRID) [PMID 27684187]; PRDX3 (BioGRID) [PMID 35831314]; PRKN (BioGRID) [PMID 15987638, 16714300, 23503661, 35256949]; PRMT1 (BioGRID) [PMID 34728620]; PSEN1 (IntAct/BioGRID) [PMID 25959826]; PSMA1 (IntAct/DIP/BioGRID) [PMID 9311996, 14733938, 15225636, 22863883, 22939629, 25599644 and 10 more]; PSMA2 (IntAct/DIP/BioGRID) [PMID 9311996, 12376572, 14733938, 15225636, 15887188, 17948026 and 13 more]; PSMA3 (IntAct/DIP/BioGRID) [PMID 9311996, 14733938, 15225636, 22863883, 22939629, 25599644 and 6 more]; PSMA5 (IntAct/DIP/BioGRID) [PMID 9311996, 15225636, 22863883, 22939629, 25599644, 26344197 and 6 more].
PSMA4 interacts with PSMA6 (IntAct/DIP/BioGRID) [PMID 9311996, 15225636, 16759355, 17948026, 19581590, 22863883 and 8 more]; PSMA7 (IntAct/DIP/BioGRID) [PMID 9311996, 14733938, 15225636, 17948026, 22863883, 22939629 and 10 more]; PSMA8 (BioGRID) [PMID 22939629, 26344197]; PSMB1 (IntAct/DIP/BioGRID) [PMID 9311996, 22863883, 22939629, 25599644, 26344197, 27342858 and 6 more]; PSMB2 (IntAct/DIP/BioGRID) [PMID 22863883, 22939629, 25599644, 26344197, 27342858, 28514442 and 6 more]; PSMB3 (IntAct/DIP/BioGRID) [PMID 22863883, 22939629, 25599644, 26344197, 27342858, 28514442 and 5 more]; PSMB4 (IntAct/DIP/BioGRID) [PMID 9311996, 22863883, 22939629, 25599644, 26186194, 26344197 and 7 more]; PSMB5 (IntAct/DIP/BioGRID) [PMID 9311996, 22863883, 22939629, 25599644, 26344197, 27342858 and 4 more]; PSMB6 (IntAct/DIP/BioGRID) [PMID 9311996, 22863883, 22939629, 25599644, 26344197, 27342858 and 4 more]; PSMB7 (IntAct/DIP/BioGRID) [PMID 9311996, 16423992, 20723761, 22863883, 22939629, 25599644 and 9 more]; PSMB8 (BioGRID) [PMID 9311996, 15303969, 22863883, 22939629, 26344197, 33961781 and 1 more]; PSMB9 (IntAct/BioGRID) [PMID 9311996, 26186194, 28514442, 30833792, 33961781]; PSMC1 (IntAct/BioGRID) [PMID 22939629, 26344197, 27342858, 28292943, 29636472, 30479383 and 2 more]; PSMC2 (IntAct/DIP/BioGRID) [PMID 19581590, 22939629, 26344197, 27342858, 29636472, 30479383 and 2 more]; PSMC3 (IntAct/BioGRID) [PMID 26344197, 27342858, 29636472, 30479383, 35271311, 35831314]; PSMC4 (IntAct/BioGRID) [PMID 22939629, 26344197, 27342858, 29636472, 30479383, 35271311 and 1 more]; PSMC5 (IntAct/BioGRID) [PMID 22939629, 26344197, 27342858, 28292943, 29636472, 30479383 and 2 more]; PSMC6 (IntAct/BioGRID) [PMID 22939629, 26344197, 27342858, 29636472, 30479383, 35271311 and 1 more]; PSMD1 (IntAct/BioGRID) [PMID 22939629, 26344197, 29636472, 30479383, 35271311, 35831314]; PSMD10 (BioGRID) [PMID 35831314]; PSMD11 (IntAct/BioGRID) [PMID 22939629, 28292943, 29636472, 30479383, 35271311, 35831314]; PSMD12 (IntAct/BioGRID) [PMID 22939629, 26344197, 29636472, 30479383, 35271311, 35831314]; PSMD13 (IntAct/BioGRID) [PMID 22939629, 26344197, 29636472, 30479383, 35271311, 35831314]; PSMD14 (IntAct/BioGRID) [PMID 17323924, 22939629, 26344197, 27428775, 28821611, 29636472 and 4 more]; PSMD2 (IntAct/BioGRID) [PMID 22939629, 26344197, 29636472, 30479383, 34831298, 35271311 and 1 more].
PSMA4 interacts with PSMD3 (IntAct/BioGRID) [PMID 22939629, 26344197, 29636472, 30479383, 35271311, 35831314]; PSMD4 (IntAct/BioGRID) [PMID 22939629, 26344197, 27114451, 29636472, 30479383, 35271311 and 1 more]; PSMD5 (BioGRID) [PMID 22939629, 26344197, 35831314]; PSMD6 (IntAct/BioGRID) [PMID 22939629, 26344197, 29636472, 30479383, 35271311, 35831314]; PSMD7 (IntAct/DIP/BioGRID) [PMID 19581590, 22939629, 26344197, 29636472, 30479383, 35271311 and 1 more]; PSMD8 (IntAct/BioGRID) [PMID 22939629, 26344197, 29636472, 30479383, 35831314]; PSMD9 (BioGRID) [PMID 35831314]; PSME1 (BioGRID) [PMID 11745344, 35271311, 35831314]; PSME2 (BioGRID) [PMID 11745344, 35271311, 35831314]; PSME3 (BioGRID) [PMID 22939629, 29934401, 35831314]; PSME4 (BioGRID) [PMID 22863883, 33961781, 35271311]; PSMF1 (BioGRID) [PMID 33961781, 35271311]; PSMG1 (BioGRID) [PMID 35271311]; PSMG2 (IntAct/BioGRID) [PMID 17948026, 26344197, 33961781, 35271311]; PSMG3 (BioGRID) [PMID 33961781, 35271311]; PSMG4 (BioGRID) [PMID 35271311]; PTCH1 (BioGRID) [PMID 26885983]; PTPN1 (BioGRID) [PMID 35831314]; PTPN11 (BioGRID) [PMID 28675297]; PTPN2 (BioGRID) [PMID 28675297]; PYCR3 (BioGRID) [PMID 22863883]; QDPR (BioGRID) [PMID 35271311]; RAD23A (BioGRID) [PMID 19013454]; RAD23B (BioGRID) [PMID 27114451]; RAF1 (BioGRID) [PMID 36244648].
PSMA4 interacts with RAN (BioGRID) [PMID 26344197]; RBL2 (BIND) [PMID 15525513]; RBM39 (BioGRID) [PMID 28302793]; RCC2 (BioGRID) [PMID 35831314]; RECQL4 (BioGRID) [PMID 29229926]; REL (IntAct/BioGRID) [PMID 32296183]; RELB (BioGRID) [PMID 27609421]; RHOU (BioGRID) [PMID 26598620]; RITA1 (BioGRID) [PMID 35701858]; RMND5A (BioGRID) [PMID 29911972]; RNF185 (BioGRID) [PMID 17558393]; RPP38 (BioGRID) [PMID 22863883]; RPS27A (DIP/BioGRID) [PMID 19581590, 35271311]; RRBP1 (BioGRID) [PMID 35831314]; S100A2 (BioGRID) [PMID 35831314]; SELENOO (BioGRID) [PMID 33961781]; SEM1 (IntAct/BioGRID) [PMID 30479383, 35271311]; SHARPIN (BioGRID) [PMID 28775156]; SHLD3 (IntAct) [PMID 29656893]; SKP1 (IntAct/BioGRID) [PMID 27705803]; SLX1A (IntAct/BioGRID) [PMID 19596235]; SLX1B (IntAct/BioGRID) [PMID 19596235]; SMURF1 (BioGRID) [PMID 23184937]; SNAI1 (BioGRID) [PMID 29331416]; SNX27 (BioGRID) [PMID 34315543].
PSMA4 interacts with SOX2 (BioGRID) [PMID 34732716]; SPRTN (BioGRID) [PMID 33567341]; STRAP (BioGRID) [PMID 35831314]; STUB1 (BioGRID) [PMID 29511337]; TAF1 (BIND) [PMID 15899964, 15988478]; TBX5 (BioGRID) [PMID 35182466]; TCP1 (BioGRID) [PMID 35831314]; TFCP2 (BioGRID) [PMID 31501420]; TFIP11 (IntAct/BioGRID) [PMID 32296183]; TGFBR2 (BioGRID) [PMID 28443643]; TIPARP (BioGRID) [PMID 35439318]; TLX2 (IntAct/BioGRID) [PMID 35140242]; TNIP2 (BioGRID) [PMID 27609421]; TOLLIP (BioGRID) [PMID 33545068]; TRAF6 (IntAct) [PMID 14743216]; TRIM25 (BioGRID) [PMID 35831314]; TRIM38 (IntAct/BioGRID) [PMID 32296183]; TRIM67 (BioGRID) [PMID 36215168]; TXLNA (BioGRID) [PMID 35831314]; TXNRD1 (BioGRID) [PMID 35831314]; U2AF2 (BioGRID) [PMID 26344197, 26641092, 35831314]; UBA2 (BioGRID) [PMID 26344197]; UBA52 (DIP) [PMID 19581590]; UBB (IntAct/DIP/BioGRID) [PMID 19581590, 30479383, 33961781]; UBC (IntAct/DIP) [PMID 19581590].
PSMA4 interacts with UBE2M (BioGRID) [PMID 28581483]; UBE2O (BioGRID) [PMID 36273042]; UBE3A (BioGRID) [PMID 22645313, 29426014, 30257870]; UBQLN1 (BioGRID) [PMID 27114451]; UBQLN2 (BioGRID) [PMID 27114451]; UBQLN4 (BioGRID) [PMID 29666234]; UCHL5 (IntAct/BioGRID) [PMID 18922472, 19490896, 26344197, 34761751, 35271311]; UFL1 (BioGRID) [PMID 32807901]; UNKL (BioGRID) [PMID 32460013]; USP14 (BioGRID) [PMID 29581427, 30425250]; USP9X (BioGRID) [PMID 22939629]; VCAM1 (IntAct) [PMID 22623428]; VCP (BioGRID) [PMID 22939629, 26344197, 31536960, 35562734, 35831314]; VIRMA (BioGRID) [PMID 29507755]; VRK3 (BioGRID) [PMID 28927264]; WDR11 (BioGRID) [PMID 26344197]; WDR5 (BioGRID) [PMID 35831314]; XPOT (BioGRID) [PMID 26344197]; YAP1 (BioGRID) [PMID 27684187, 31501420]; YBX1 (BioGRID) [PMID 22939629]; ZNF598 (BioGRID) [PMID 28685749]; ZRANB1 (BioGRID) [PMID 35944360].
PSMA4 is in a complex with ADRM1 (IntAct) [PMID 14681455, 19489727, 29636472]; PSMA1 (IntAct/CORUM) [PMID 7811265, 11676531, 11812135, 14681455, 19489727, 29636472]; PSMA2 (IntAct/CORUM) [PMID 7811265, 11676531, 11812135, 14681455, 19489727, 29636472]; PSMA3 (IntAct/CORUM) [PMID 7811265, 11676531, 11812135, 14681455, 19489727, 29636472]; PSMA5 (IntAct/CORUM) [PMID 7811265, 11676531, 11812135, 14681455, 19489727, 29636472]; PSMA6 (IntAct/CORUM) [PMID 7811265, 11676531, 11812135, 14681455, 19489727, 29636472]; PSMA7 (IntAct/CORUM) [PMID 7811265, 11676531, 11812135, 14681455, 19489727, 29636472]; PSMB1 (IntAct/CORUM) [PMID 7811265, 11676531, 11812135, 14681455, 19489727, 29636472]; PSMB2 (IntAct/CORUM) [PMID 7811265, 11676531, 11812135, 14681455, 19489727, 29636472]; PSMB3 (IntAct/CORUM) [PMID 7811265, 11676531, 11812135, 14681455, 19489727, 29636472]; PSMB4 (IntAct/CORUM) [PMID 7811265, 11676531, 11812135, 14681455, 19489727, 29636472]; PSMB5 (IntAct/CORUM) [PMID 7811265, 11676531, 11812135, 14681455, 19489727, 29636472]; PSMB6 (IntAct/CORUM) [PMID 7811265, 11676531, 11812135, 14681455, 19489727, 29636472]; PSMB7 (IntAct/CORUM) [PMID 7811265, 11676531, 11812135, 14681455, 19489727, 29636472]; PSMC1 (IntAct/CORUM) [PMID 11676531, 11812135, 14681455, 19489727, 29636472]; PSMC2 (IntAct/CORUM) [PMID 11676531, 11812135, 14681455, 19489727, 29636472]; PSMC3 (IntAct/CORUM) [PMID 11676531, 11812135, 14681455, 19489727, 29636472]; PSMC4 (IntAct/CORUM) [PMID 11676531, 11812135, 14681455, 19489727, 29636472]; PSMC5 (IntAct/CORUM) [PMID 11676531, 11812135, 14681455, 19489727, 29636472]; PSMC6 (IntAct/CORUM) [PMID 11676531, 11812135, 14681455, 19489727, 29636472]; PSMD1 (IntAct/CORUM) [PMID 11676531, 14681455, 19489727, 29636472]; PSMD10 (CORUM) [PMID 11676531]; PSMD11 (IntAct/CORUM) [PMID 11676531, 14681455, 19489727, 29636472]; PSMD12 (IntAct/CORUM) [PMID 11676531, 14681455, 19489727, 29636472]; PSMD13 (IntAct/CORUM) [PMID 11676531, 11812135, 14681455, 19489727, 29636472].
PSMA4 is in a complex with PSMD14 (IntAct/CORUM) [PMID 11676531, 14681455, 19489727, 29636472]; PSMD2 (IntAct/CORUM) [PMID 11676531, 14681455, 19489727, 29636472]; PSMD3 (IntAct/CORUM) [PMID 11676531, 14681455, 19489727, 29636472]; PSMD4 (IntAct/CORUM) [PMID 11676531, 11812135, 14681455, 19489727, 29636472]; PSMD5 (CORUM) [PMID 11676531]; PSMD6 (IntAct/CORUM) [PMID 11676531, 14681455, 19489727, 29636472]; PSMD7 (IntAct/CORUM) [PMID 11676531, 14681455, 19489727, 29636472]; PSMD8 (IntAct/CORUM) [PMID 11676531, 14681455, 19489727, 29636472]; PSMD9 (CORUM) [PMID 11676531]; PSME1 (CORUM) [PMID 11676531]; PSME2 (CORUM) [PMID 11676531]; PSME3 (CORUM) [PMID 7811265]; SEM1 (IntAct) [PMID 14681455, 19489727, 29636472].